GO term: cAMP response element binding
Species: Homo sapiens
Database: Gene Ontology annotations
Description: Binding to a cyclic AMP response element (CRE), a short palindrome-containing sequence found in the promoters of genes whose expression is regulated in response to cyclic AMP.
Identifier: GO:0035497
Synonyms: cAMP-responsive element binding; CRE binding; cyclic AMP response element binding; cyclic-AMP response element binding; cyclic-AMP-responsive element binding
Parent terms: is a RNA polymerase II cis-regulatory region sequence-specific DNA binding
Aspect: molecular function
Evidence codes: IBA biological aspect of ancestor; IDA direct assay; IEA electronic annotation; IMP mutant phenotype; ISS sequence or structural similarity

Genes annotated directly (13):
- CREB5 (cAMP responsive element binding protein 5): enables, IBA
- ATF4 (activating transcription factor 4): enables, IEA
- CREB3L2 (cAMP responsive element binding protein 3 like 2): enables, IMP PMID:17178827; IBA; IEA
- NR4A3 (nuclear receptor subfamily 4 group A member 3): enables, ISS; IEA
- E4F1 (E4F transcription factor 1): enables, IDA PMID:14645522
- TCF12 (transcription factor 12): enables, IEA
- JUN (Jun proto-oncogene, AP-1 transcription factor subunit): enables, IDA PMID:19861239
- ATF2 (activating transcription factor 2): enables, IDA PMID:19861239; IDA (part of T cell) PMID:23729669; IBA; IEA
- CREB3L1 (cAMP responsive element binding protein 3 like 1): enables, ISS; IBA
- JDP2 (Jun dimerization protein 2): enables, IEA
- HMGA2 (high mobility group AT-hook 2): enables, IDA PMID:14645522
- ATF7 (activating transcription factor 7): enables, IBA
- CREB1 (cAMP responsive element binding protein 1): enables, IDA PMID:19861239; IBA; IEA
